Organism: Homo sapiens
Source: Rat Genome Database disease ontology annotations
Evidence codes: EXP inferred from experiment; IAGP association of genotype and phenotype; ISS sequence or structural similarity

Genes annotated directly (3):
- KDM6A (lysine demethylase 6A): EXP from CTD; ISS from MouseDO
- KDM5C (lysine demethylase 5C): IAGP from ClinVar
- KMT2D (lysine methyltransferase 2D): EXP from CTD PMID:20711175; IAGP from ClinVar; IAGP from ClinVar PMID:12482968; 28 more

Further genes annotated to more specific terms (5):
KMT2B, DNMT3B, HCFC1, ZBTB24, KMT2A

Disease: Kabuki syndrome
A syndrome characterized by multiple congenital anomalies and mental retardation. Other characteristics include a peculiar facial gestalt, short stature, skeletal and visceral abnormalities, cardiac anomalies, and immunological defects.
Identifier: DOID:0060473
Synonyms: Kabuki make up syndrome; Kabuki makeup syndrome; KMS; Niikawa-Kuroki syndrome
Parent terms: is a syndrome; is a vestibular disease; is a hematopoietic system disease; is a Multiple Abnormalities
Child terms with annotated genes: Kabuki Syndrome 1 (7); Kabuki Syndrome 2 (1)
